# MAF (MAF bZIP transcription factor)

Organism: Homo sapiens
Source: ChEA3 tissue library, muscle
Content: genes co-expressed with the factor in samples of this tissue

Co-expressed genes (300):
BCL2, JPH1, SATB1, EEF2K, KBTBD12, CASQ1, LMOD3, MYBPC1, OSBPL1A, ATP2A1, C1orf21, CAMK2A, LIMCH1, TXLNB, MYOM2, FEM1A, THRB, ZNF423, TRDN, CACNA1S, SRL, TLE1, STIM1, PYGM, CPEB3,
SMARCA2, SCN4A, COBL, HJV, FYCO1, RGMA, AMPD1, ATP1A2, RPL3L, CIPC, ANKRD39, KLHL33, EEPD1, ASB15, CLIC5, STAT5B, TCEA3, FSD2, MYOZ1, PLCD4, PRKCQ, MYBPC2, ASB8, RBFOX1, MYPN,
SGCG, GHR, C10orf71, TNNC2, ANKRD23, RXRA, PFKFB1, DTNA, MYOT, DAPK2, SEMA6C, PPP3CB, TNNI2, CEP68, ATP2B2, ANK1, BIN1, MYLK2, UBE2G1, ANKRD40, PGM1, GIMAP8, PHKG1, TRAPPC9, ASB4,
CACNB1, NEURL1, TMOD4, TAPT1, MYOZ3, COQ8A, PLA2G4C, MAPT, APOBEC2, TTLL11, CD38, TRIM7, TBC1D4, UBE2D4, ZBTB18, GPD1, TMCC1, VAPB, DCAF6, DEPTOR, SEMA4D, NR3C2, PFKM, RPUSD4, FXR1,
CMBL, KAT2B, ART3, WWP1, TNNT3, CACNA2D3, KCNA7, RHOBTB1, SYPL2, POU6F1, PRKN, MSS51, MTUS1, CEP85, LRRC2, BOLL, GIMAP6, FBXL17, TOB2, CLCN1, SMTNL2, ACADL, MBP, KCNS3, RCOR3,
COQ7, DYRK1B, TRIM54, CAND2, ADSS1, KLHL31, RYR1, TSPYL1, AGMAT, CASTOR3P, TOB1, TMEM38A, NEU3, EPM2A, TADA2B, ALDH5A1, VSIG10, EIF4E3, EZH1, TRAK1, NOS1, KCNJ12, HSPA2, TENT5C, KANSL3,
PIK3C2B, MYLIP, ADCY2, SMTNL1, PHKB, PKIA, ASB16, CLCN4, RORC, KCNJ11, MYL1, PCBD2, RNF144B, PROB1, PACSIN3, TBX15, CAMK2B, PHKA1, PADI2, STAC3, CLEC14A, EEF1A2, SLC36A2, ASB10, SESN1,
NRDC, SOS2, SLN, DCAF8, TSPAN7, CNBP, KIF1B, MYADML2, NRAP, TCAP, P2RY2, CBX7, RRAGD, MYH2, PDLIM3, MN1, C2orf68, C22orf39, LBX1, PARVB, PPP2R3A, PPP1R3C, GIMAP1, AGL, AKAP1,
CAMK2G, CAB39, MTMR3, ALDH1L1, GIMAP4, KIAA0408, ILRUN, TMEM52, SETD3, HOMER2, DUSP26, RNF157, PEBP4, RAF1, PRKAG3, CNNM4, LMOD2, PLPP7, KIF1C, RNF146, PLCL1, ASB14, FHL1, NFIX, USP13,
DIS3L, ENO3, EPHB1, TRIM45, PPP1R1A, USP2, LRRC39, CACNG6, KPNA3, NDRG2, LONRF2, CECR2, TACC2, UBAC1, ZBTB44, RP11-766F14.2, ZNRF1, PGPEP1L, PALMD, PRKAR2A, RPP14, ZYG11B, DOP1B, CRY2, DDIT4L,
CUL4A, ZFP3, NT5C1A, MAPK12, TEF, LRRC30, ENSA, CNNM3, MTMR10, FBXO40, ACSS1, FOXN3, ZNF41, SYNPO, GIMAP7, SRPK3, STBD1, LRRC20, FOXO4, ZNF366, NFATC1, PPM1A, CNKSR1, SRRD, GAMT,
PER3, DUSP29, GKAP1, SFMBT1, LSMEM1, RGS9BP, ADHFE1, RASA4, PIP4K2B, FXYD1, DVL1, PTPN3, ACSS2, THRA, WI2-1896O14.1, ECHDC2, PPP1R3A, ACHE, SLC24A3, EHBP1L1, HSPB8, ZNF592, ASB2, SVIL, AMIGO1
